Organism: Mus musculus
Source: CellMarker 2.0
Tissue: Bone marrow
Condition: Melanoma

Marker genes (2):
- Havcr2 (hepatitis A virus cellular receptor 2): reported as TIM-3; experiment (PMID 32908002)
- Pdcd1 (programmed cell death 1): reported as PD-1; experiment (PMID 32908002)

Cell type: CD8+ T cell, Bone marrow, Melanoma
Cell Ontology: CL:0000625
Papers: Enhancing KDM5A and TLR activity improves the response to immune checkpoint blockade. Science translational medicine 2020 (PMID 32908002)
